GO term: toxin catabolic process
Species: Pseudomonas aeruginosa PAO1
Database: Gene Ontology annotations
Description: The chemical reactions and pathways resulting in the breakdown of toxin, a poisonous compound (typically a protein) that is produced by cells or organisms and that can cause disease when introduced into the body or tissues of an organism.
Identifier: GO:0009407
Synonyms: toxin breakdown; toxin catabolism; toxin degradation
Parent terms: is a catabolic process; is a toxin metabolic process; is a detoxification
Aspect: biological process
Evidence codes: IBA biological aspect of ancestor

Genes annotated directly (2):
- PA0529 (hypothetical protein): involved in, IBA
- PA2229 (hypothetical protein): involved in, IBA
